Organism: Danio rerio
Source: Gene Ontology annotations
Aspect: molecular function
Evidence codes: IEA electronic annotation

Genes annotated directly: enables, IEA (4):
dpp7 hpn prcp prss59

Further genes annotated to more specific terms (3):
- tpp2 (tripeptidyl peptidase 2)
- tpp1 (tripeptidyl peptidase I)
- si:ch211-122f10.4 (si:ch211-122f10.4)

GO term: serine-type exopeptidase activity
Catalysis of the hydrolysis of a peptide bond not more than three residues from the N- or C-terminus of a polypeptide chain by a catalytic mechanism that involves a catalytic triad consisting of a serine nucleophile that is activated by a proton relay involving an acidic residue (e.g. aspartate or glutamate) and a basic residue (usually histidine).
Identifier: GO:0070008
Parent terms: is a serine-type peptidase activity; is a exopeptidase activity
Child terms with annotated genes: serine-type carboxypeptidase activity (2); tripeptidyl-peptidase activity (2)
